Organism: Xenopus tropicalis
Source: Gene Ontology annotations
Aspect: biological process
Evidence codes: ISS sequence or structural similarity

Genes annotated directly (1):
- zfp36l2 (ZFP36 ring finger protein-like 2): acts upstream of or within, ISS

Further genes annotated to more specific terms (4):
- dcp1a (decapping mRNA 1A)
- dcp1b (decapping mRNA 1B)
- edc3 (enhancer of mRNA decapping 3)
- edc4 (enhancer of mRNA decapping 4)

GO term: nuclear-transcribed mRNA catabolic process, deadenylation-independent decay
A pathway of degradation of nuclear-transcribed mRNAs that proceeds through a series of steps that is independent of deadenylation, but requires decapping followed by transcript decay, and that can regulate mRNA stability.
Identifier: GO:0031086
Synonyms: deadenylation-independent mRNA decay; deadenylylation-independent mRNA decay; mRNA breakdown, deadenylation-independent decay; mRNA catabolic process, deadenylation-independent; mRNA catabolic process, deadenylylation-independent; mRNA catabolism, deadenylation-independent
Parent terms: is a nuclear-transcribed mRNA catabolic process
Child terms with annotated genes: deadenylation-independent decapping of nuclear-transcribed mRNA (4)
